Organism: Rattus norvegicus
Source: Rat Genome Database disease ontology annotations
Evidence codes: ISO sequence orthology

Genes annotated directly (1):
- Lemd2 (LEM domain nuclear envelope protein 2): ISO from OMIM; ISO from ClinVar PMID:25741868

Disease: Marbach-Rustad progeroid syndrome
This disease is characterized by progeroid appearance with little subcutaneous fat and triangular facies, growth retardation with short stature, hypoplastic mandible crowded with unerupted supernumerary teeth, and cerebellar intention tremor.
Identifier: DOID:9009262
Synonyms: MARUPS
Parent terms: is a progeroid syndrome; is a Facies; is a Growth Disorders
